Phosphatidylinositol signaling system
Danio rerio, FishEnrichr library KEGG 2019

Set type: genes taking part in a curated pathway

Genes (108):
bpnt2 calm1a calm1b calm2a calm2b calm3a calm3b calml4a cdipt cds1 cds2 dgkaa dgkb dgke dgkh dgki dgkza impa1 impa2 inpp1 inpp4ab inpp4b inpp5a inpp5b inpp5d
inpp5e inpp5f inpp5jb inpp5ka inpp5kb inpp5l inppl1a ip6k1 ip6k2a ip6k2b ipmka ipmkb ippk itpk1a itpk1b itpka itpkb itpkca itpkcb itpr1a itpr1b itpr2 itpr3 mtm1 mtmr14
mtmr1a mtmr1b mtmr2 mtmr3 mtmr4 mtmr6 mtmr7a mtmr7b mtmr8 ocrl pi4k2a pi4k2b pi4kaa pi4kb pik3c2a pik3c2b pik3c2g pik3c3 pik3ca pik3cb pik3cd pik3r1 pik3r2 pik3r3b pikfyve
pip4k2aa pip4k2ca pip4p1a pip4p2 pip5k1aa pip5k1ab pip5k1ba pip5k1bb pip5k1ca plcb2 plcb3 plcb4 plcd1a plcd1b plcd3a plcd3b plcd4a plce1 plcg1 plcg2 ppip5k1a ppip5k2 prkcaa prkcab prkcba
prkcbb prkcg ptena ptenb sacm1la sacm1lb si:dkey-172j4.3 synj1
